GO term: cytidylyltransferase activity
Species: Canis lupus familiaris
Database: Gene Ontology annotations
Description: Catalysis of the transfer of a cytidylyl group to an acceptor.
Identifier: GO:0070567
Parent terms: is a nucleotidyltransferase activity
Child terms with annotated genes: choline-phosphate cytidylyltransferase activity (2); ethanolamine-phosphate cytidylyltransferase activity (1); phosphatidate cytidylyltransferase activity (3); CCA tRNA nucleotidyltransferase activity (1); N-acylneuraminate cytidylyltransferase activity (1); D-ribitol-5-phosphate cytidylyltransferase activity (1); CCACCA tRNA nucleotidyltransferase activity (1)
Aspect: molecular function
Evidence codes: IEA electronic annotation

Genes annotated directly (1):
- CRPPA (CDP-L-ribitol pyrophosphorylase A): enables, IEA

Further genes annotated to more specific terms (8):
CDS1, CDS2, CMAS, PCYT1A, PCYT1B, PCYT2, TAMM41, TRNT1
